Disease: dystonia 12
Species: Homo sapiens
Database: GenCC gene-disease validity submissions
Identifier: MONDO:0007496

Genes (1):
- ATP1A3 (ATPase Na+/K+ transporting subunit alpha 3): moderate (autosomal dominant, Ambry Genetics); strong (autosomal dominant, Genomics England PanelApp); strong (autosomal dominant, Labcorp Genetics (formerly Invitae)) PMID:15260953 PMID:17282997; supportive (autosomal dominant, Orphanet)
